Organism: Homo sapiens
Source: miEAA, NPInter precursor

microRNAs (3):
- hsa-mir-1260b
- hsa-mir-1296
- hsa-mir-598

microRNA set: GTF3C1
